Gene group: Atg1 protein kinase complex (ATG-PK)
Species: Drosophila melanogaster
Database: FlyBase gene groups
Identifier: FBgg0000132
Parent terms: subgroup of Autophagy-related complexes (ATG-CPX)

Members (4):
Atg101, Atg17, Atg1, Atg13
